Organism: Mus musculus
Source: Enrichr library MGI Mammalian Phenotype Level 4 2024
Set type: genes associated with a phenotype
Resource: http://www.informatics.jax.org/

Genes (10):
Adm Calcrl Cbfb Egln1 Lta Nprl3 Prox1 Ramp2 Rorc Runx1

Gene list: Abnormal Lymph Organ Development MP:0002450
